Organism: Mus musculus
Source: miEAA, TransmiR Transcription factors precursor

microRNAs (213):
mmu-mir-101c mmu-mir-103-1 mmu-mir-103-2 mmu-mir-1192 mmu-mir-12181 mmu-mir-12182 mmu-mir-12183 mmu-mir-12184 mmu-mir-12186 mmu-mir-12193 mmu-mir-12194 mmu-mir-12196 mmu-mir-12198 mmu-mir-12201 mmu-mir-125b-1 mmu-mir-125b-2 mmu-mir-129-1 mmu-mir-129-2 mmu-mir-132 mmu-mir-138-2 mmu-mir-139 mmu-mir-140 mmu-mir-146a mmu-mir-151 mmu-mir-155
mmu-mir-1668 mmu-mir-182 mmu-mir-183 mmu-mir-1843a mmu-mir-1893 mmu-mir-1898 mmu-mir-1927 mmu-mir-1929 mmu-mir-1936 mmu-mir-1938 mmu-mir-1942 mmu-mir-1943 mmu-mir-1945 mmu-mir-1948 mmu-mir-1951 mmu-mir-1956 mmu-mir-1966 mmu-mir-196a-1 mmu-mir-1970c mmu-mir-199a-1 mmu-mir-199a-2 mmu-mir-212 mmu-mir-214 mmu-mir-21a mmu-mir-22
mmu-mir-2861 mmu-mir-28a mmu-mir-28c mmu-mir-29a mmu-mir-29b-1 mmu-mir-29b-2 mmu-mir-29c mmu-mir-3067 mmu-mir-3075 mmu-mir-3081 mmu-mir-3088 mmu-mir-3092 mmu-mir-3093 mmu-mir-30c-1 mmu-mir-30e mmu-mir-3102 mmu-mir-3109 mmu-mir-324 mmu-mir-326 mmu-mir-33 mmu-mir-3473e mmu-mir-3547 mmu-mir-361 mmu-mir-3960 mmu-mir-3967
mmu-mir-3971 mmu-mir-449a mmu-mir-449b mmu-mir-449c mmu-mir-491 mmu-mir-504 mmu-mir-5046 mmu-mir-5101 mmu-mir-5103 mmu-mir-5113 mmu-mir-5114 mmu-mir-5129 mmu-mir-5131 mmu-mir-5615-2 mmu-mir-5616 mmu-mir-5617 mmu-mir-5619 mmu-mir-5620 mmu-mir-5622 mmu-mir-5624 mmu-mir-5625 mmu-mir-5710 mmu-mir-6236 mmu-mir-6360 mmu-mir-6361
mmu-mir-6371 mmu-mir-6374 mmu-mir-6377 mmu-mir-6387 mmu-mir-6391 mmu-mir-6392 mmu-mir-6402 mmu-mir-6407 mmu-mir-6417 mmu-mir-6420 mmu-mir-6537 mmu-mir-6541 mmu-mir-664 mmu-mir-671 mmu-mir-680-1 mmu-mir-6901 mmu-mir-6907 mmu-mir-6909 mmu-mir-6910 mmu-mir-6914 mmu-mir-6917 mmu-mir-6919 mmu-mir-692-1 mmu-mir-6920 mmu-mir-6921
mmu-mir-6922 mmu-mir-6925 mmu-mir-6926 mmu-mir-6927 mmu-mir-6928 mmu-mir-6931 mmu-mir-6932 mmu-mir-6933 mmu-mir-6937 mmu-mir-6938 mmu-mir-694 mmu-mir-6945 mmu-mir-6946 mmu-mir-6948 mmu-mir-6950 mmu-mir-6957 mmu-mir-6959 mmu-mir-6961 mmu-mir-6962 mmu-mir-6963 mmu-mir-6964 mmu-mir-6965 mmu-mir-6970 mmu-mir-6971 mmu-mir-6976
mmu-mir-6977 mmu-mir-6982 mmu-mir-6984 mmu-mir-6990 mmu-mir-6996 mmu-mir-6999 mmu-mir-700 mmu-mir-7001 mmu-mir-7008 mmu-mir-7011 mmu-mir-7014 mmu-mir-7015 mmu-mir-7017 mmu-mir-702 mmu-mir-7022 mmu-mir-7028 mmu-mir-7030 mmu-mir-7031 mmu-mir-7032 mmu-mir-7036b mmu-mir-7039 mmu-mir-7040 mmu-mir-7048 mmu-mir-705 mmu-mir-7050
mmu-mir-7054 mmu-mir-7058 mmu-mir-7059 mmu-mir-7060 mmu-mir-7074 mmu-mir-7077 mmu-mir-7078 mmu-mir-7079 mmu-mir-7081 mmu-mir-7086 mmu-mir-709 mmu-mir-7091 mmu-mir-7116 mmu-mir-7117 mmu-mir-7119 mmu-mir-7220 mmu-mir-7226 mmu-mir-7233 mmu-mir-7235 mmu-mir-7653 mmu-mir-7656 mmu-mir-7659 mmu-mir-7665 mmu-mir-7666 mmu-mir-7678
mmu-mir-7681 mmu-mir-7683 mmu-mir-7687 mmu-mir-7688 mmu-mir-8093 mmu-mir-8095 mmu-mir-8098 mmu-mir-8113 mmu-mir-8115 mmu-mir-8119 mmu-mir-9-1 mmu-mir-96 mmu-mir-9769

microRNA set: Fosl2
